Organism: Aspergillus nidulans FGSC A4
Source: Gene Ontology annotations
Aspect: biological process
Evidence codes: IBA biological aspect of ancestor; IEA electronic annotation; IMP mutant phenotype

Genes annotated directly (2):
- ANIA_10079 (urease Ure): involved in, IBA; IEA | acts upstream of or within, IMP PMID:5680610; IMP PMID:6753831
- ANIA_00232 (protein ureD): involved in, IEA | acts upstream of or within, IMP PMID:5680610; IMP PMID:6753831

GO term: urea catabolic process
The chemical reactions and pathways resulting in the breakdown of urea, the water soluble compound O=C-(NH2)2.
Identifier: GO:0043419
Synonyms: urea breakdown; urea catabolism; urea decomposition; urea degradation
Parent terms: is a urea metabolic process; is a small molecule catabolic process
